495 min post first-cleavage Ce
Caenorhabditis elegans, WormBase development annotations

The time period encompassing the 495th minute post first cleavage at 20 Centigrade with respect to Sulston's lineage tree.

Identifier: WBls:0000606
Parent terms: is a occurrent; is a C. elegans life stage occurring during 2-fold embryo; part of 2-fold embryo Ce

Genes expressed at this stage: WBPaper00040986 (56):
alr-1, ama-1, attf-4, C25D7.10, C50F7.5, cdc-5L, ceh-16, ceh-21, ceh-41, ceh-43, ceh-6, cep-1, cnd-1, dhhc-10, die-1, dsl-1, egl-27, egl-5, elt-1, elt-6, eor-1, F21D5.9, fkh-4, gadr-1, ges-1,
glp-1, lin-26, lin-39, lsy-27, mab-5, madf-10, mnm-2, moe-3, myrf-2, nfyb-1, nhr-171, nhr-23, nhr-25, nhr-49, nhr-68, nhr-69, pal-1, pgp-3, pha-4, R144.3, rad-54.L2, rbm-26, saeg-2, sdz-28, sup-37,
swsn-7, tbx-8, tps-2, ttx-3, unc-130, zip-8
